# Left-Sided Heart Failure

Organism: Homo sapiens
Source: DisGeNET, all sources
Class: Disease or Syndrome

Score 0.3 or more (110):
NR3C2, NOS2, NOS3, ACACA, ACADS, ACLY, ADRA2C, ADRB1, ADRB3, GRK2, AGT, AGTR1, ALB, APCS, APOC1, ATP1A3, ATP2A1, ATP2A2, AVP, AVPR2, CAT, CIDEA, CRP, CS, CSF2,
CSF3, CCN2, CYBB, ACE, CFD, EDN1, EDNRA, EDNRB, EPHX2, FASN, GATM, GCG, MSTN, GPX4, CXCL2, GSK3B, NRG1, HIF1A, HMOX1, HSPB1, HTR2B, IFNG, IL1B, IL6, CXCL8,
INS, ITGB1, NFE2L2, NPPA, NPPB, NPR1, OLR1, PEBP1, SERPINE1, PCK1, PDGFRA, PDPK1, PIK3CG, PLAT, POMC, PON1, PPARG, PPP1R1A, PRKAR2B, MAP2K7, PRL, PTH, PTGS1, PTGS2, RAC1,
RBP4, REN, CCL2, SLC9A1, SOD1, SOD2, SOD3, SOX4, TLR2, TNF, TNFRSF1A, TNNT2, UCP1, VEGFA, VWF, XDH, NRIP1, ADIPOQ, HAND2, ROCK2, GDF15, FBLN5, PPARGC1A, DSTN, SIRT1,
BAMBI, NOX1, NOX4, GHRL, RETN, TBX20, ELOVL6, FIP1L1, KAT8, UCN2

Score 0.1 to 0.3 (7):
- SCD (stearoyl-CoA desaturase)
- TP53 (tumor protein p53)
- TUBB (tubulin beta class I)
- ATP5F1D (ATP synthase F1 subunit delta)
- DSP (desmoplakin)
- TTN (titin)
- TTN-AS1 (TTN antisense RNA 1)

Score below 0.1, mostly text-mined (6):
APOE, ADRB2, JARID2, SERPINA5, PRKCD, PNPLA2

UMLS: C0023212
